Term: ICD10:L7
Species: Homo sapiens
Database: DISEASES (Jensen lab), knowledge channel; confidence from 1 to 5

Genes annotated directly: confidence 5, MedlinePlus (7):
- GSTM1 (glutathione S-transferase mu 1)
- HLA-DQA1 (major histocompatibility complex, class II, DQ alpha 1)
- HLA-DQB1 (major histocompatibility complex, class II, DQ beta 1)
- HLA-DRB1 (major histocompatibility complex, class II, DR beta 1)
- NCSTN (nicastrin)
- PSEN1 (presenilin 1)
- PSENEN (presenilin enhancer, gamma-secretase subunit)
